EPCIP (Homo sapiens): relations recorded in MSigDB transcription factor motif sets

EPCIP has its expression controlled by FOXL1; MEIS1; MYOD1; POU2F1; REPIN1; TEAD1.